autosomal recessive intellectual developmental disorder 66
Rattus norvegicus, Rat Genome Database disease ontology annotations

An autosomal recessive intellectual developmental disorder that is characterized by delayed speech development, neuropsychiatric symptoms, and relatively normal life span and that has material basis in homozygous mutation in the C12ORF4 gene on chromosome 12p13.

Identifier: DOID:0081227
Synonyms: INTELLECTUAL DISABILITY, AUTOSOMAL RECESSIVE 66; mental retardation, autosomal recessive 66; MRT66
Parent terms: is a autosomal recessive intellectual developmental disorder
Evidence codes: ISO sequence orthology

Genes annotated directly (1):
- Ferry3 (FERRY endosomal RAB5 effector complex subunit 3): ISO from OMIM
